Organism: Homo sapiens
Source: Enrichr library Tabula Sapiens
Set type: marker genes of a cell type
Resource: https://tabula-sapiens-portal.ds.czbiohub.org/

Genes (100):
- ACTG1 (actin gamma 1)
- B2M (beta-2-microglobulin)
- EEF1A1 (eukaryotic translation elongation factor 1 alpha 1)
- EEF1B2 (eukaryotic translation elongation factor 1 beta 2)
- EEF2 (eukaryotic translation elongation factor 2)
- FAU (FAU ubiquitin like and ribosomal protein S30 fusion)
- FTH1 (ferritin heavy chain 1)
- FTL (ferritin light chain)
- GAPDH (glyceraldehyde-3-phosphate dehydrogenase)
- H3-3A (H3.3 histone A)
- HINT1 (histidine triad nucleotide binding protein 1)
- HMGB1 (high mobility group box 1)
- HNRNPA1 (heterogeneous nuclear ribonucleoprotein A1)
- HSP90AB1 (heat shock protein 90 alpha family class B member 1)
- MT-ATP6 (mitochondrially encoded ATP synthase 6)
- MT-CO1 (mitochondrially encoded cytochrome c oxidase I)
- MT-CO2 (mitochondrially encoded cytochrome c oxidase II)
- MT-CO3 (mitochondrially encoded cytochrome c oxidase III)
- MT-CYB (mitochondrially encoded cytochrome b)
- MT-ND1 (mitochondrially encoded NADH dehydrogenase 1)
- MT-ND2 (mitochondrially encoded NADH dehydrogenase 2)
- MT-ND3 (mitochondrially encoded NADH dehydrogenase 3)
- MT-ND4 (mitochondrially encoded NADH dehydrogenase 4)
- NACA (nascent polypeptide associated complex subunit alpha)
- NPM1 (nucleophosmin 1)
- PTMA (prothymosin alpha)
- RACK1 (receptor for activated C kinase 1)
- RPL10A (ribosomal protein L10a)
- RPL11 (ribosomal protein L11)
- RPL12 (ribosomal protein L12)
- RPL13A (ribosomal protein L13a)
- RPL14 (ribosomal protein L14)
- RPL15 (ribosomal protein L15)
- RPL18 (ribosomal protein L18)
- RPL18A (ribosomal protein L18a)
- RPL19 (ribosomal protein L19)
- RPL21 (ribosomal protein L21)
- RPL23A (ribosomal protein L23a)
- RPL26 (ribosomal protein L26)
- RPL27 (ribosomal protein L27)
- RPL27A (ribosomal protein L27a)
- RPL28 (ribosomal protein L28)
- RPL29 (ribosomal protein L29)
- RPL3 (ribosomal protein L3)
- RPL30 (ribosomal protein L30)
- RPL32 (ribosomal protein L32)
- RPL34 (ribosomal protein L34)
- RPL35 (ribosomal protein L35)
- RPL35A (ribosomal protein L35a)
- RPL36 (ribosomal protein L36)
- RPL37 (ribosomal protein L37)
- RPL37A (ribosomal protein L37a)
- RPL38 (ribosomal protein L38)
- RPL39 (ribosomal protein L39)
- RPL4 (ribosomal protein L4)
- RPL41 (ribosomal protein L41)
- RPL5 (ribosomal protein L5)
- RPL6 (ribosomal protein L6)
- RPL7 (ribosomal protein L7)
- RPL7A (ribosomal protein L7a)
- RPL8 (ribosomal protein L8)
- RPL9 (ribosomal protein L9)
- RPLP0 (ribosomal protein lateral stalk subunit P0)
- RPLP1 (ribosomal protein lateral stalk subunit P1)
- RPLP2 (ribosomal protein lateral stalk subunit P2)
- RPS10 (ribosomal protein S10)
- RPS11 (ribosomal protein S11)
- RPS13 (ribosomal protein S13)
- RPS14 (ribosomal protein S14)
- RPS15 (ribosomal protein S15)
- RPS15A (ribosomal protein S15a)
- RPS16 (ribosomal protein S16)
- RPS18 (ribosomal protein S18)
- RPS19 (ribosomal protein S19)
- RPS2 (ribosomal protein S2)
- RPS20 (ribosomal protein S20)
- RPS21 (ribosomal protein S21)
- RPS23 (ribosomal protein S23)
- RPS24 (ribosomal protein S24)
- RPS25 (ribosomal protein S25)
- RPS26 (ribosomal protein S26)
- RPS27 (ribosomal protein S27)
- RPS27A (ribosomal protein S27a)
- RPS28 (ribosomal protein S28)
- RPS29 (ribosomal protein S29)
- RPS3 (ribosomal protein S3)
- RPS3A (ribosomal protein S3A)
- RPS4X (ribosomal protein S4 X-linked)
- RPS5 (ribosomal protein S5)
- RPS6 (ribosomal protein S6)
- RPS7 (ribosomal protein S7)
- RPS8 (ribosomal protein S8)
- RPS9 (ribosomal protein S9)
- RPSA (ribosomal protein SA)
- S100A4 (S100 calcium binding protein A4)
- SOX4 (SRY-box transcription factor 4)
- TMSB10 (thymosin beta 10)
- TPT1 (tumor protein, translationally-controlled 1)
- UBA52 (ubiquitin A-52 residue ribosomal protein fusion product 1)
- ZFP36L2 (ZFP36 like 2 zinc finger CCCH-type)

Gene list: Blood-myeloid Progenitor
